Phenotype: decreased osteocyte number
Species: Mus musculus
Database: Mouse Genome Informatics, Mammalian Phenotype annotations of single-gene genotypes
Description: reduction in the number of mature osteoblasts that have become embedded in the bone matrix (osteoid) in small cavities called lacunae and that extend cytoplasmic (dendritic) processes away from the cell body toward other osteocytes and neighboring cells in small channels called canaliculi
Identifier: MP:0030483
Synonyms: reduced osteocyte number
Parent terms: is a abnormal osteocyte number

Genes whose perturbation gives this phenotype (2):
- Ifngr1 (interferon gamma receptor 1): Ifngr1<tm1Agt>/Ifngr1<tm1Agt> PMID:21308779
- Klf10 (Kruppel-like transcription factor 10): Klf10<tm1Sub>/Klf10<tm1Sub> PMID:16876494
